Panel: Progressive Myoclonic Epilepsy
Organism: Homo sapiens
Source: PanelApp Australia gene panels (green: diagnostic grade; amber: borderline; red: low evidence)
This panel contains genes that cause progressive myoclonic epilepsies (PME) and neuronal ceroid lipofuscinoses (NCLs). It is maintained by Royal Melbourne Hospital.
Parent terms: is a Neurology and neurodevelopmental disorders

Genes on the panel (33):
- AFG3L2 (AFG3 like matrix AAA peptidase subunit 2): red, (both monoallelic and biallelic; Early-onset spastic ataxia, myoclonic epilepsy, neuropathy syndrome)
- ASAH1 (N-acylsphingosine amidohydrolase 1): green, (biallelic; Spinal muscular atrophy with progressive myoclonic epilepsy, 159950)
- ATP13A2 (ATPase cation transporting 13A2): green, (biallelic; Juvenile parkinsonism-neuronal ceroid lipofuscinosis)
- BRAT1 (BRCA1 associated ATM activator 1): green, (biallelic; Rigidity and multifocal seizure syndrome, lethal neonatal 614498)
- CERS1 (ceramide synthase 1): green, (biallelic; ?Epilepsy, progressive myoclonic, 8, 616230)
- CLN3 (CLN3 lysosomal/endosomal transmembrane protein, battenin): green, (biallelic; Ceroid lipofuscinosis, neuronal, 3 MIM#204200) PMID:9311735 PMID:24827497
- CLN5 (CLN5 lysosomal BMP synthase): green, (biallelic; Ceroid lipofuscinosis, neuronal, 5, MIM#256731) PMID:20157158 PMID:41003830
- CLN6 (CLN6 transmembrane ER protein): green, (biallelic; Ceroid lipofuscinosis, neuronal, Kufs type, adult onset, 204300; Ceroid lipofuscinosis, neuronal, 6, 601780) PMID:21549341 PMID:30561534
- CLN8 (CLN8 transmembrane ER and ERGIC protein): green, (biallelic; Ceroid lipofuscinosis, neuronal, 8, Northern epilepsy variant 610003; Ceroid lipofuscinosis, neuronal, 8 600143) PMID:30741402 PMID:26443629
- CSTB (cystatin B): green, (biallelic; Epilepsy, progressive myoclonic 1A (Unverricht and Lundborg), MIM# 254800) PMID:9012407 PMID:9054946
- CTSD (cathepsin D): green, (biallelic; Ceroid lipofuscinosis, neuronal, 10, 610127)
- CTSF (cathepsin F): green, (biallelic; Ceroid lipofuscinosis, neuronal, 13, Kufs type, 615362)
- DNAJC5 (DnaJ heat shock protein family (Hsp40) member C5): green, (monoallelic; Ceroid lipofuscinosis, neuronal, 4 (Kufs type), MONDO:0008083) PMID:22978711 PMID:21820099
- EPM2A (EPM2A glucan phosphatase, laforin): green, (biallelic; Epilepsy, progressive myoclonic 2A (Lafora) 254780) PMID:40442642 PMID:35257260
- FARS2 (phenylalanyl-tRNA synthetase 2, mitochondrial): green, (biallelic; Combined oxidative phosphorylation deficiency 14, 614946)
- FBXO28 (F-box protein 28): green, (monoallelic; Developmental and epileptic encephalopathy 100 , MIM#619777) PMID:33280099
- FOLR1 (folate receptor alpha): green, (biallelic; Neurodegeneration due to cerebral folate transport deficiency, 613068; seizures)
- GABRB2 (gamma-aminobutyric acid type A receptor subunit beta2): green, (monoallelic; Epileptic encephalopathy, infantile or early childhood, 2, 617829)
- GOSR2 (golgi SNAP receptor complex member 2): green, (biallelic; Epilepsy, progressive myoclonic 6, 614018)
- GRN (granulin precursor): green, (biallelic; Ceroid lipofuscinosis, neuronal, 11, MIM#614706)
- KCNC1 (potassium voltage-gated channel subfamily C member 1): green, (monoallelic; Epilepsy, progressive myoclonic 7 616187)
- KCTD7 (potassium channel tetramerization domain containing 7): green, (biallelic; Epilepsy, progressive myoclonic 3, with or without intracellular inclusions 611726)
- MFSD8 (major facilitator superfamily domain containing 8): green, (biallelic; Ceroid lipofuscinosis, neuronal, 7 610951)
- NEU1 (neuraminidase 1): green, (biallelic; Sialidosis, type II)
- NHLRC1 (NHL repeat containing E3 ubiquitin protein ligase 1): green, (biallelic; Epilepsy, progressive myoclonic 2B (Lafora) 254780)
- POLG (DNA polymerase gamma, catalytic subunit): green, (biallelic; Mitochondrial DNA depletion syndrome 4A (Alpers type); Mitochondrial DNA depletion syndrome 4B (MNGIE type))
- PPT1 (palmitoyl-protein thioesterase 1): green, (biallelic; Ceroid lipofuscinosis, neuronal, 1 256730)
- PRICKLE1 (prickle planar cell polarity protein 1): red, (both monoallelic and biallelic; Epilepsy, progressive myoclonic 1B 612437) PMID:18976727 PMID:30564977
- SCARB2 (scavenger receptor class B member 2): green, (biallelic; Epilepsy, progressive myoclonic 4, with or without renal failure 254900)
- SERPINI1 (serpin family I member 1): green, (monoallelic; Encephalopathy, familial, with neuroserpin inclusion bodies)
- SLC7A6OS (solute carrier family 7 member 6 opposite strand): red, (biallelic; Epilepsy, progressive myoclonic, 12, MIM# 619191) PMID:33085104
- TBC1D24 (TBC1 domain family member 24): green, (biallelic; Epileptic encephalopathy, early infantile, 16 615338; DOORS syndrome 220500)
- TPP1 (tripeptidyl peptidase 1): green, (biallelic; Ceroid lipofuscinosis, neuronal, 2 204500)
